Transcription factor: RBCK1 (RANBP2-type and C3HC4-type zinc finger containing 1)
Species: Homo sapiens
Database: ChEA3 tissue library, urinary
Content: genes co-expressed with the factor in samples of this tissue

Co-expressed genes (300):
TPRA1, HCG4B, IGFN1, ITGA3, HLA-K, SLCO4A1, IL23A, ARFGAP1, PRSS53, TNFSF9, IGSF8, HLA-H, HKDC1, TRIB3, AMPD2, ANGPTL4, MTSS2, ARHGAP40, AGRN, TEX19, TPCN1, PCSK9, IRX4, CPNE7, SLC22A31,
CTD-2192J16.22, ENTPD6, CPD, SCARF1, FOXE1, GGT7, PBX4, LONRF2P1, PVR, TRIP10, MNMIP1, ZDHHC7, QPCTL, NPC1, CEBPB, ASAP3, STAG3, HSPA5, C10orf55, L1CAM, ICAM5, MOGS, ITPKA, LEMD2, SLC75A1,
WFDC10B, TM9SF4, MMP14, ACTG1P4, SPEG, CALR, LRSAM1, NFKB2, KCNH1, LTBP4, RP4-669L17.8, CEP250, GPR143, WFDC3, SEZ6L2, ANKZF1, GRN, ADRB2, RP11-483E23.4, ZFYVE27, AMIGO2, SGSH, GDF15, DNM1, P4HB,
GSDME, ENO2, ZNF783, SLN, ISM1, LRRN4, GTPBP2, CBX8, ZMIZ2, MAPK8IP3, PYGB, STARD3, MMP15, PRKRIP1, DAGLB, LMF2, CDCP1, FHOD1, INHBE, CLSTN1, UGCG, RTN4R, EDEM2, DUSP10, SFXN3,
PDP1, AJUBA, CHKB-CPT1B, NPDC1, HDAC10, HS3ST3A1, GALE, TMEM132A, TMEM44, LOXL2, SREBF2, UNC13A, SMC1B, SLC16A3, SLC43A3, ITGB5, PPP1R18, VGF, CNTNAP1, SYCP2, MAN1B1, MAPK11, TMEM74B, RP11-302I18.1, KCNS3,
PLEKHG4, INF2, CARD19, YBX2, PPFIA4, TAFAZZIN, HM13, PRKCSH, TLE1, ARHGAP4, DRC10, FAM20C, MGAT4B, TFE3, NFKBIZ, MKNK2, ZNF692, TRPC4AP, CLEC11A, ANO9, TMEM259, PDIA5, ADCY8, FADS3, ADCK5,
CD40, GRIK5, HGS, MAFG, AP5Z1, CLIP2, MLPH, SMOX, CPNE1, PCSK4, MUS81, RP11-274B21.3, IL4I1, DAPK3, FKBP10, AC093838.4, P3H3, APMAP, PLOD3, PLCB4, CRELD1, DPP7, TMEM178B, TGFB1, TPD52L2,
RUNX2, RIN1, PLEKHM2, LZTS2, LENG8, PFKFB4, SEC61A1, CTSZ, ZNF541, BCL2L1, OR1R1, LRRC8E, BCAR3, RTEL1-TNFRSF6B, UCKL1, AKAP17A, ABHD12, PLXNA3, PPP1R26, YJU2B, GRIPAP1, KIFC2, NPTXR, CTB-102L5.4, EPHB1,
GTF2IRD1, LDLR, ITPR3, ABCA7, MAN2B1, GPC2, PNPLA6, ETHE1, SBNO2, STX1A, ZNF579, MIIP, TBC1D2, ZSWIM4, PCED1A, WASH7P, XXBAC-BCX105D18.9, DSCAML1, VEGFA, PNKP, KRT79, SBK2, PDIA4, CLCN7, OSBPL7,
TBX15, LIF, CNOT12, TDRD10, SHOX2, HSD17B7P2, SLC22A15, RUSF1, CHPF, RHPN1, CHPF2, DDIT3, GPR108, RHBDF1, RP11-5A19.5, TMEM214, CHRDL1, CD109, USP20, ARL4C, TBC1D20, TM4SF19, SCD, ARSA, ZNF496,
TMEM86B, ABCA2, RP11-196G11.1, PTGFRN, GANAB, RELB, SLC35H1, OR3A2, MAT2A, IRF3, TRIM46, DNASE2, IGF2R, PIGT, RP11-100G15.7, ZNF335, CTD-2054N24.1, CH507-42P11.8, GMEB2, CDK10, ARRDC1, STX4, SIN3B, PDLIM7, TOR4A,
SLC66A1, LPIN3, TNFRSF1A, TBC1D25, GOLGA8A, PISD, TNFRSF18, IDUA, CDK11A, NEK6, XYLT2, MXRA8, SNPH, AC005077.14, PORCN, DUSP5P1, MEIS3, OGFR, PSAP, SUN1, ERGIC3, SHKBP1, KCNMA1, NPEPL1, OSMR
